Organism: Mus musculus
Source: Alliance of Genome Resources disease annotations
Evidence codes: IEA electronic annotation

Associated genes (6):
- Dmrta2 (doublesex and mab-3 related transcription factor like family A2): implicated via orthology, IEA based on DMRTA2 (Hsa)
- Emx2 (empty spiracles homeobox 2): implicated via orthology, IEA based on EMX2 (Hsa)
- Foxp1 (forkhead box P1): marker via orthology, IEA based on FOXP1 (Hsa)
- Hcn1 (hyperpolarization activated cyclic nucleotide gated potassium channel 1): marker via orthology, IEA based on Hcn1 (Rno)
- Pten (phosphatase and tensin homolog): implicated via orthology, IEA based on PTEN (Hsa)
- Six3 (sine oculis-related homeobox 3): implicated via orthology, IEA based on SIX3 (Hsa)

Further genes annotated to more specific terms (286):
Aars1, Aars2, Acta1, Acta2, Actb, Actbl2, Actc1, Actg1, Actg2, Adarb1, Adgrg1, Ankle2, Apc2, Arf1, Arfgef2, Arx, Asns, Aspm, Atp1a2, Atr, Auts2, B3galnt2, B4gat1, Blm, Bmp4,
Brwd3, Bub1, Bub1b, Camsap1, Cars1, Cask, Ccdc32, Cdk18, Cdk4, Cdk5, Cdk5r1, Cdk5r2, Cdk5rap2, Cdk6, Cenatac, Cenpe, Cenpf, Cenpt, Cep135, Cep152, Cep57, Cep85l, Chd3, Chka, Chkb,
Cit, Ckap2l, Col4a1, Col4a2, Copb1, Copb2, Cox7b, Cpap, Cradd, Crppa, Csnk1a1, Csnk1d, Csnk1e, Ctnna2, Ctu2, Dag1, Dcx, Dhx37, Diaph1, Diaph2, Diaph3, Dna2, Dnmt3a, Dohh, Donson,
Dph1, Dtymk, Dync1h1, Dync1i2, Eftud2, Eif2s3x, Eif2s3y, Eif4ebp1, Eif5a, Ermard, Ermardl1, Ermardl2, Esco2, Etnk1, Etnk2, Exoc7, Exosc1, Fam20c, Fig4, Fkrp, Fktn, Flna, Flvcr1, Fmo1, Fmo13,
Fmo2, Fmo3, Fmo5, Fmo6, Fmo9, Gemin4, Gm4847, Gmppb, Gon4l, Gon7, Gtf3c3, Hic1, Hmgb3, Huwe1, Ier3ip1, Ifng, Igf1, Kat6a, Katnb1, Kcna4, Kif11, Kif14, Kif20b, Kif26a, Kif2a,
Kif5c, Knl1, Lage3, Lamb1, Large1, Lmnb1, Lmnb2, Macf1, Mad1l1, Mad2l1, Manf, Map1b, Mapkbp1, Mcph1, Med17, Meis2, Mfsd2a, Mirc1, Mmp9, Mnt, Msmo1, Mtor, Mycn, Mycs, Nans,
Nars1, Ncapd2, Ncapd3, Ncaph, Nde1, Ndel1, Nedd4l, Nhej1, Nos1, Nos2, Nos3, Nsd1, Nsdhl, Nsmce2, Nudc, Nup107, Nup133, Nup37, Ocln, Odf2, Osgep, Pafah1b1, Pcnt, Pdcd6ip, Phc1,
Phgdh, Pidd1, Plaa, Plekhg2, Plk4, Pnkp, Pomgnt1, Pomgnt2, Pomk, Pomt1, Pomt2, Ppil1, Ppp1r15b, Prune1, Psat1, Psmb1, Ptpmt1, Pus7, Rab18, Rab3gap1, Rab3gap2, Rad50, Rbbp8, Reln, Rheb,
Rhebl1, Rpl10, Rpl10l, Rrp7a, Rttn, Rxylt1, Sars1, Sass6, Slc1a4, Slc25a19, Slc9a6, Slf2, Smc5, Smpd4, Spop, Spopfm2, Spopfm3, Stambp, Stil, Strada, Tbc1d20, Tcp10a, Tcp10b, Tcp10c, Tdpoz1,
Tdpoz2, Tdpoz3, Tdpoz4, Tdpoz5, Tdpoz6, Tdpoz8, Tdpoz9, Tmtc3, Tmx2, Tprkb, Trappc14, Trio, Trip13, Trmt10a, Trp53rka, Trp53rkb, Trp73, Tsc1, Tsc2, Tti1, Tuba1a, Tuba1b, Tuba1c, Tuba3a, Tuba3b,
Tuba4a, Tuba8, Tubal3, Tubb1, Tubb2a, Tubb2b, Tubb3, Tubb4a, Tubb4b, Tubb5, Tubb6, Tubg1, Tubg2, Tubgcp2, Tubgcp4, Tubgcp6, Ube3b, Vps13a, Vps13b, Vps13c, Wars1, Wdfy3, Wdfy4, Wdr4, Wdr62,
Wdr73, Wdr75, Wdr81, Wls, Xrcc4, Yipf5, Yrdc, Ywhae, Zeb2, Zfp335, Zic3

Disease: complex cortical dysplasia with other brain malformations
A brain disease characterized by aberrant neuronal migration and disturbed axonal guidance resulting in variable brain malformations.
Identifier: DOID:0090131
Synonyms: CDCBM; cerebral cortical dysplasia; cerebral cortical dysplasias; Cortical Development Malformation; Cortical Dysplasia; Cortical Dysplasias
Parent terms: is a Nervous System Malformations; is a brain disease
Child terms with annotated genes: complex cortical dysplasia with other brain malformations 9 (1); complex cortical dysplasia with other brain malformations 12 (1); complex cortical dysplasia with other brain malformations 11 (1); complex cortical dysplasia with other brain malformations 10 (1); complex cortical dysplasia with other brain malformations 13 (1); complex cortical dysplasia with other brain malformations 14A (1); complex cortical dysplasia with other brain malformations 14B (1); complex cortical dysplasia with other brain malformations 15 (1); complex cortical dysplasia with other brain malformations 7 (8); complex cortical dysplasia with other brain malformations 2 (1); complex cortical dysplasia with other brain malformations 3 (1); complex cortical dysplasia with other brain malformations 5 (1); complex cortical dysplasia with other brain malformations 6 (1); complex cortical dysplasia with other brain malformations 1 (8); complex cortical dysplasia with other brain malformations 4 (2); CK syndrome (1); Malformations of Cortical Development, Group III (14); Malformations of Cortical Development, Group II (67); Malformations of Cortical Development, Group I (216)
